Organism: Bos taurus
Source: Gene Ontology annotations
Aspect: biological process
Evidence codes: IEA electronic annotation; ISS sequence or structural similarity

Genes annotated directly (2):
- PRKCB: involved in, ISS; IEA
- PRKCD: involved in, IEA

GO term: protein kinase C signaling
A series of reactions, mediated by the intracellular serine/threonine kinase protein kinase C, which occurs as a result of a single trigger reaction or compound.
Identifier: GO:0070528
Synonyms: PKC signal transduction; protein kinase C signal transduction
Parent terms: is a intracellular signal transduction
